Gene set: Mac-2A
Species: Homo sapiens
Database: Enrichr library DepMap WG CRISPR Screens Broad CellLines 2019
Set type: genes whose CRISPR knockout reduces the fitness of a cancer cell line
Resource: https://depmap.org/

Genes (288):
RAD1, CHTOP, VAC14, SLC4A5, BRD2, SIVA1, XRCC1, CYFIP1, SRD5A3, RELA, ARID3A, SLC35E2A, RPIA, PIERCE1, DNAJC13, PRAMEF17, BRD8, GDF1, ZC3H11A, COX18, RASIP1, CAST, ACD, VDAC1, DNAAF5,
CEP55, SH3PXD2B, SEPTIN14, IFRD2, RNASEH2A, ME2, UPF3A, FOXRED1, GET4, ZNF367, MARCHF9, GOLGA8N, GGNBP2, BTF3, COPS9, SERF2, STUB1, NDUFB3, EIF4E2, CDC25A, PATZ1, DROSHA, TMEM240, SPAG9, MICALL1,
H2AC7, NDUFS1, ALG12, SIMC1, UBE2G2, PXN, PARN, CAMLG, ARHGEF7, CSDE1, TAF3, C19orf25, EPSTI1, ANKS6, C22orf23, CIAO2A, COXFA4, YTHDF2, NDUFB7, STT3B, PEX1, SLC9D1, NFATC2IP, SYT15, FEM1A,
NUDT16L1, GPR137C, EAPP, NDUFA9, CYB5R4, ROPN1L, CCDC198, PPP2R2A, IFNLR1, FANCE, RNFT2, WDR83, HNRNPA1L2, YPEL1, HCRTR1, SCAF11, ZNF658, POLR1G, DDN, ISCA1, FH, DEXI, SKIC2, NOA1, PRKCSH,
SUDS3, COXFA4L2, TRIM49C, CFAP144, SCYL1, GART, CCDC124, JTB, NPM3, PARD6B, KCTD5, CARS2, LCMT1, FIS1, ATIC, LARP1, ELOF1, CCDC78, UCHL5, CPAP, CTU1, EPN3, ZNF714, MYRF, PAK2,
DTX2, NAMPT, RNF123, H2BC18, PPP1R3E, USF1, REXO2, WDR83OS, CD27, ZNF263, BRMS1, TXNDC17, ODAD1, CCNF, LAMTOR1, BRIP1, KIF20A, LARP4, SMURF1, KNTC1, EP300, FABP5, UBIAD1, MAP1LC3B, PPME1,
MDM2, CCDC144A, FGFR1OP2, KRT17, SEPHS1, DPH2, GON4L, TAF12, TVP23C, COX6A1, KCNK4, C8orf33, SREK1, SGCE, NBPF15, MARK2, MCRS1, STEAP2, ODR4, PPIAL4D, COIL, NPHP4, AAAS, PRAMEF5, SLC25A48,
GPHRA, ACLY, FCGR1BP, PRAMEF12, ATMIN, JOSD1, UTP6, C1QTNF6, NISCH, CDH15, GOLGA2, PLEKHN1, AAK1, SPDYC, PAICS, PIGS, USH1G, ESRRA, API5, CAND1, GIGYF2, ENTREP3, CRTC2, NDUFB5, PDZK1IP1,
C6orf47, SET, EFR3A, EXOC2, TEFM, OBP2A, TUBA4A, MLX, ARHGAP11B, DGKA, CHKA, HNRNPUL2, PTCD1, DIDO1, ARPC2, DPPA2, MRM2, MTMR12, VOPP1, RBM33, ZNF622, INS, MRPL46, SRI, DARS2,
TIGD1, CPAMD8, ARMH1, MRPS28, TBL1XR1, CEP152, RHPN1, POLQ, NPIPB5, TM2D2, EEF1E1, MAD2L1BP, RFFL, GSTA2, DERL2, CSDC2, CAB39, ACHE, FANCF, MOGS, TSC22D2, PCNT, RSAD1, COX19, ASNS,
FKBP6, ASF1B, FPGS, SLC25A1, CCNC, KCTD10, TTN, TAF6L, ZBTB7A, WDR59, SLMAP, UMPS, ALDH18A1, GABPB1, MTERF4, GGT5, PRP4K, TEAD3, MAEA, NME6, SLAMF9, COQ5, PHKG1, XPOT, PHAF1,
MEX3A, ARID2, PA2G4, ZNF680, NSMCE4A, RAB18, KCNH3, HOXD11, HS6ST1, SCAF4, ANKRD17, CLDN6, COG6
